Organism: Mus musculus
Source: Gene Ontology annotations
Aspect: biological process
Evidence codes: IEA electronic annotation; IMP mutant phenotype

Genes annotated directly (3):
- Hspa8 (heat shock protein family A (Hsp70) member 8): involved in, IMP (occurs in dendritic cell) PMID:21238931
- Vps4a (vacuolar protein sorting 4A): involved in, IMP (occurs in dendritic cell) PMID:21238931; IEA
- Vps4b (vacuolar protein sorting 4B): involved in, IMP (occurs in dendritic cell) PMID:21238931; IEA

GO term: late endosomal microautophagy
The autophagy process by which cytosolic proteins targeted for degradation are tagged with a chaperone and are directly transferred into and degraded in a late endosomal compartment.
Identifier: GO:0061738
Parent terms: is a microautophagy
